Organism: Homo sapiens
Source: Harmonizome dataset GeneRIF Biological Term Annotations
Set type: biological term
Association: gene-biological term associations from literature-supported statements describing functions of genes
Measurement: association by literature curation

Genes (1606):
IL4, KRAS, MCL1, CTNNA1, TNFRSF11A, PCLO, CRYGD, BDKRB2, EPO, MIR143, NT5E, GSTP1, FCER2, IFNL2, CFLAR, C8G, RALY, TUBB1, SCGB2A2, CCN1, DEFA3, ESR2, ST14, LYZ, GRIN2B,
DRD4, LEPR, KLK3, PTPN22, CCNE1, UGT1A7, VWF, XDH, CD19, HSD11B1, TMPRSS2, ATR, MDM2, ADRA1D, NRAS, DTNBP1, CD34, LY75, KLK11, GYPA, GC, CCL19, IL10, RCOR3, SERPINB5,
DNMT3B, NHERF1, PTPA, ADAMTS13, KCNJ11, NLRP12, IL13, NUCB2, COG6, CHRNB4, CDKN1B, PECAM1, FGFRL1, SHBG, GCG, IGHV3-21, GABRA5, SST, RBP2, TUBA1A, FGF1, PROX1, GAL3ST1, MUC5B, HSD17B2,
MIR320B1, MSH6, HCRT, IRF6, SOD2, CDK6, PSEN2, SREBF1, CXCL9, ATP1A2, ATRIP, CYP1B1, GPX2, F2RL1, TXNIP, IRF1, LARP1B, PON2, ATP2A1, RNLS, MMP1, TIGAR, GARS1, GIP, VTCN1,
BCL2L1, SMN2, MMP8, DEFA1, BCL2, MIR451A, CYBA, DLC1, NPM1, DHCR7, PRKDC, MYH9, NOS2, SNCA, BIRC3, USP22, CD44, HLA-DPB1, PTX3, TIMP4, SLC22A6, BRAP, C4A, PLA2R1, PNPLA3,
ANXA4, PI3, RARRES2, RGS4, NME1, LIPE, TRAF3, LAMP2, RAB7A, TCN2, DIRAS3, MC4R, TBP, CHUK, ACTA1, IGFBP2, AURKA, NEUROD1, ETHE1, TNFRSF10C, MADCAM1, CCNB2, CDKN2C, COL11A2, FABP4,
SMAD3, IGFBP1, TP53BP2, HSPA5, CDK4, F5, RAET1G, TNFSF12, POU2F1, SRD5A1, COMT, IL19, TNNI1, NOD2, SHH, ICAM2, TNFSF9, PTPRA, DDAH2, MAOA, CD14, FAP, MIR30C1, APP, CD180,
G6PC2, GUCY2C, DNASE1, TPO, ZBTB16, APOL1, CHRM1, VHL, MIR151A, SERPING1, SMAD1, MIR10B, PPBP, NLRP3, RUNX1, CD200, SMCP, PARP2, LOXL3, CX3CL1, TGFBR3, ABCB11, SLCO1B1, C9orf72, FGFR3,
ENTPD1, DYNC2H1, NOS3, SUOX, PLG, PTGS2, BMP3, SCNN1B, SELE, FOXL1, GSK3A, OXT, TMEM8B, SIGMAR1, MYOG, PDE5A, CCR7, CYP2C8, HTR1A, TXN, CBX2, FADS3, CREB1, FBLN2, KLF4,
IGF1R, ACVR2B, CYP19A1, PLIN1, G6PC3, RUNX3, SEPTIN7, DLK1, DDC, TTF1, CD82, HLA-DQA1, MC2R, BCL6, WIF1, CD40, PNPLA6, ROBO1, CST3, SLC6A2, MLXIPL, RB1, FOLH1, AGTR2, FADS1,
SKIL, KISS1, HBG1, HTRA3, CSF3, CD1D, PRC1, SCUBE3, TFAP2C, TBC1D9, MIR221, F8, GSTA1, ANTXR1, CBS, HMGCR, GCLM, PROCR, FUT4, SDHD, FCGR3A, MIRLET7B, ICOS, FGG, AS3MT,
TAP2, DAPK1, ATP2A2, MIR17HG, TFAP2A, SRD5A2, FLOT1, CCL17, CASQ1, RHCE, PROZ, ARMS2, SNCG, MPO, NOX5, CNTNAP2, F2, AVPR1A, FLT3, HMGA2, STK11, PLA2G7, TACR1, VIPR2, LCN1,
CASP1, ATF4, CD274, CHEK2, CHRNA4, BTLA, WWTR1, TFAP2B, VKORC1, RPGR, HP, FFAR1, PPIA, TGFA, SMARCB1, LTBR, VEGFA, PTPN11, XIAP, FCN2, TEK, RPE65, GAS7, SSB, SCARB1,
IFNGR2, PPARA, TGFB1, AVP, ARID5B, CXCL5, CCN2, AMACR, PON1, TOX3, BAX, MMP9, BMP5, BGLAP, MIR184, CRH, CCL18, BMI1, FBXO32, MBL2, MASP2, LIF, MYC, AIM2, KCTD10,
ARHGEF4, TPH2, CETN2, ALB, HNF4A, PTGIS, HMGB2, PFKFB3, SENP6, CTSB, POLK, GSN, CHFR, SI, FAAH, WT1, CALCRL, CALM1, NFKB1, DEFB103B, LGALS13, BCL2L12, MLH1, CLEC2D, SERPINF1,
NR1H2, EGR3, CLDN7, ERBB2, INHBC, CLPTM1L, ADD1, KRT35, CTNNB1, PSEN1, CNTFR, SLC11A1, CYP1A2, CCR1, PRKCI, DIO2, STX1A, TFR2, ROS1, XRCC3, EPOR, EDN1, BCDIN3D, NOTCH4, ENG,
ABCG2, MIR326, ING4, PRL, SPP1, TGFBR2, PKM, CETP, CDKN2A, KLF8, IL1B, BIRC5, IDH2, CTLA4, DYSF, CHRM2, CD68, TOMM40, UGT1A9, CCND1, PRKN, ADIPOR2, CASR, ADIPOR1, TNFRSF11B,
COBLL1, PMP22, DHFR, SULF1, VIP, CX3CR1, RAD51, CHL1, DRD1, STAT5A, ABAT, DMD, ADAM12, FBLN1, GATA2, PPARG, SENP7, MIR122, MIR133B, CD72, FFAR3, EGF, YIPF3, TDG, CNR2,
MIR145, HOXA11, CORO1A, ENHO, TNFSF10, GATA4, TBX5, SLC16A4, PPP3CA, TSC22D3, OPRM1, PLN, LAMA2, IFNL3, APOA2, XAF1, SUMO1, JAK3, HLA-B, FTH1, GATA3, CRHR1, DPP4, ANGPTL4, PPP1R14A,
MUSK, EZR, ADGRE5, GABRA1, GRM7, ABCB4, CALCA, GSTM1, PIK3CB, PRF1, GGCX, CDK5R1, CBL, CGB3, SCGB1A1, PPP3CB, DKK3, BECN1, FN1, NDUFA13, MIR204, BLOC1S2, CLDN3, GADD45A, MUC1,
CD63, S100A11, BTC, CSNK2A1, ACP1, ROCK2, F2R, FMR1, H3-3A, ABCC11, ACTN3, KIR2DL1, HAMP, MAPK14, EPB41L3, SMAD2, FBXO11, AKAP5, B3GAT1, LPL, AMPD1, HDAC6, COMP, CYP11B2, ERG,
TNFSF14, MIRLET7A1, GSK3B, RBP1, PROKR1, PTPRK, IL16, HOXA10, IL7R, PTGFR, DNM2, BAK1, TPI1, RND3, SLC23A2, ITGA5, NEDD8, PTGER3, FLT1, GJB2, MC1R, HBA2, SLC11A2, PKP1, MCCC1,
MMP20, HOXA5, TLR9, ITGB3, CCL2, DICER1, NQO1, NOD1, SF3B1, SLC19A1, MIR573, BCL2L11, GRIN3A, SCGB3A1, CHGA, TIE1, IFNG, PHACTR1, TSHR, GRM3, CLDN1, IL33R, STOX2, UGT1A1, GH1,
PCSK5, ASCL1, TYR, IGFBP3, SULT2A1, MIR199A1, DRD5, ACKR1, SDC2, APOBEC3G, SLC4A1, RDH5, PABPN1, KCNK5, POLN, TNF, RMRP, F7, ATP6AP2, S100A9, STAT3, UMOD, RAMP1, WDTC1, SLC10A1,
ZNF804A, MIR34A, ANGPT2, IDE, ENTPD3, TCF7L2, IL1R1, MERTK, SLC26A4, GSTT1, TERC, AMH, DEAF1, ANXA2, HIF1A, BDNF, BRCA1, HMGB1, ANKH, CYP2C19, CNSN, IL1A, MCM7, GIPR, DNMT1,
YWHAZ, MIR200B, TTYH2, MDM4, HJV, NPPB, ARVCF, CCND2, COL4A3, TRIM27, ABCG8, PCSK9, UCP2, PEBP1, ACKR2, MIR31, CDKN1A, TNFSF13B, GTPBP3, SULT1A1, PNOC, FCGR1A, PLAT, KRT14, TLR8,
ADIPOQ, CDKN2B, LMAN1, DCBLD2, NPRL2, KIR2DL3, RPL13A, WNT3A, SYP, JAG1, XPA, ESX1, RPS6KA6, MIR155, DLEC1, HDGF, DEFB1, CYP11A1, MSH2, CTSL, KDM5C, PYY, LCN2, GPX1, ARG1,
CLDN4, DUX4, NPY, PDPK1, MBD2, SLC38A2, RP2, ICAM3, ABCG1, CASP8, SLC30A8, SERPINE1, IDH1, CLOCK, THRB, PDCD1, HLA-DRB3, ELOVL5, APOA1, GJB1, LCAT, RET, F13A1, XPNPEP2, ATP8B1,
APRG1, MMP14, MEIS1, SLC6A3, CLU, MUC16, CDK5R2, CALB1, MIR29B2, CAMKK2, PROKR2, GRN, SCN9A, ELP1, PML, SERPINA12, SNX12, MGMT, AKT1, CD244, HTRA1, VAV3, JAK2, PNLIPRP2, GAL,
CDH1, HSPA4, MIR27A, TNFAIP6, ALOX15, TDO2, CORT, ABCC4, GPX4, TNFSF11, SELL, CAPN2, SOCS3, CD59, PRAME, IL17A, ADRA1A, CHID1, HABP2, GABRD, XCL1, TP53INP1, KCNB1, CXCR4, DNAJB2,
MIR203A, KIR3DL1, SNAI1, GLO1, FXYD1, GBF1, E2F1, ALDH1A1, VEGFC, APLN, GSTO2, KCNQ1, CTH, SLC22A12, CYP2C9, S100P, SMO, ADARB1, HOXA9, CYP2B6, C5, TNNI3, NEUROD2, CD163, S100B,
XRCC1, ATP2A3, RECK, MYH1, NPC1L1, CNDP1, ETV6, KIR2DS1, NPPA, SSTR2, TPMT, FCGR2B, SIRT1, CD55, FOXC2, MIR205, MYLK2, ATF2, CD36, CYP2E1, CCL27, IL1RN, LDHB, EHD1, PPARGC1A,
C1QA, CSPG4, SLC10A2, CD79A, NANOG, NQO2, COL3A1, FABP2, NGF, CD27, LZTS1, XPC, ARHGAP45, SLC1A5, LMNA, FPR1, KLK5, SLC24A2, CYP27B1, SETD2, HSD17B1, TAF1, SLC9A1, RANBP2, ABL1,
CXCL8, PIP, APOD, SELP, CCR6, HTR1B, COL1A2, FKBP5, OCA2, TBXA2R, PLA2G4A, MOV10, ALPL, HTT, FADS2, ATP2B1, KLF5, SOST, CDA, PAX2, CD247, ANG, FGFR2, SCD, FTO,
FNDC5, RASSF1, BRAF, FGF2, PRKAB1, UGT8, CAT, CHRNA7, CDKN2B-AS1, MIR181B2, CA9, PLEKHG5, IL18, RPS14, APOA4, PGR, CLDN5, SLC30A3, VCP, INHBB, CFH, MIR107, TIMP2, HAS2, EP300,
MGAT5, GAD1, HAVCR1, H19, PLCB2, PROM1, TNFRSF25, CCNG1, SLC39A2, MIR486-1, VPS4B, TNFAIP3, CNR1, KRT8, CCL5, PIK3CA, EDNRA, APOH, TIRAP, IL11, C4B, ADCY3, HFE, LRP1, EPHB4,
TNFRSF4, GCK, SULF2, RUNX2, ITGA8, PTGS1, BRCA2, MECP2, MCM3, F2RL3, SHANK3, H1-9P, KLRC2, SRI, AHSG, IL27, HBEGF, FDPS, KLK13, GCKR, CCNB1, MAT2B, ITPA, TYMS, DLG1,
MMP12, CCL21, ALDH2, FASLG, PCAT1, WFS1, NPHS1, CADM1, CXCR2, PDE9A, HSD3B1, TFRC, MET, CD24, HSPA1B, AQP3, CASP3, ADAM15, YY1, MAPT, KIR2DS2, BAALC, SSU72, MIR150, ABCG5,
CASP12, ANGPT1, SMARCA2, NTRK2, ARHGDIA, ACSL4, FST, CD80, DDIT4, MSTN, ADRB2, LIPC, HBB, CYP2A13, TERF1, TSHB, FABP6, INHBA, CSF3R, KIT, IGHM, PAPPA, MAT1A, CD38, GSDME,
KRT19, SIM2, CMTM5, BMP2, EPHX2, ADRB1, TNFRSF18, TP53, APOB, GYS1, ATM, CES1, IL6R, ERCC1, MGAT1, DRD3, PDGFD, MVK, NFKBIA, SRC, SMAD4, IGF2BP3, TLR4, ULBP2, AZGP1,
ERBB4, MTTP, KMT2A, MAOB, PFN1, AGTR1, CDKAL1, CEACAM1, EIF2B1, CYP3A7, SERPINA10, CCR2, GLI2, KLK10, CHRNB2, NRG1, MAPK1, INS, TNFRSF10A, TNFRSF8, BCAT2, PAFAH2, AQP4, F10, TERT,
ACO2, ABCC1, GABRB2, HLA-G, CSTB, MAPRE1, SERPINA1, ARHGEF6, P2RX7, TLR5, GPX3, FHIT, TNC, PTGDR2, VAPB, ADAMTS1, THBS1, SORT1, TFPI, POMC, CYP21A2, BARD1, THBS2, ADRA1B, SLC16A2,
DAOA, CXCR1, TARDBP, NUB1, PDLIM5, ADORA2A, STKLD1, SELENOP, PSCA, RBP4, KNG1, TTR, FSTL1, BACE1, ATP1A1, MMP7, CEP290, CYP2D6, PLTP, FADD, CPB2, S100A7, FCN3, HOXB4, UCP3,
P4HA1, GP6, LRP5, FOXF1, ZNF148, SLC12A3, TNFSF4, KCNJ2, OPA3, PAFAH1B1, AHR, SHOX, RRM1, SLPI, SLC28A3, KHDRBS1, OGG1, KLF9, SLC8A1, NGB, POLB, APOE, CYP1A1, PEMT, RNASE3,
PAEP, MAP1LC3B, BACH2, CNTF, UNC5B, HSD17B6, SOX11, LDHA, SOD3, PTTG1, CACNA1C, PVALB, PDCD6, MMP26, KCNN3, GDF9, CCL22, CYP2A6, REXO1L1P, PRSS1, LTF, GAST, HLA-E, FAS, PRKCH,
RARB, S1PR3, C9, GNB3, F2RL2, GABRA4, SLC30A1, MIR21, KCNA5, ARG2, ADAM8, PIM1, IRS2, FABP7, SKP2, DKK1, PIBF1, PGRMC1, RETN, PSAP, BIRC2, GRM5, RARA, APEX1, TRPM8,
TLR3, POLE, UGT1A6, STS, TCF7L1, BPI, TSLP, PMS2, TLR6, DVL3, MARCKSL1, MIR181B1, CEBPA, TNP1, RHOB, CCR5, LEPQTL1, KIR2DL4, KLRK1, RASA1, AKR1B1, IL2, AQP9, TYRP1, FABP3,
GPBAR1, BPIFA1, COL18A1, KEL, ACE, MIR185, HLA-DRB1, PDP1, TYMP, MMP3, C4BPA, ERVW-1, PPY, TREM1, CCN3, PROS1, GSTO1, VPREB1, BCHE, INSR, GHRL, IGF1, BMP4, CELA1, CTSK,
ESR1, MTR, MMP2, SOX2, PDYN, SCGB3A2, FZD1, ARNT, KLK6, CXCL10, CES3, CD86, ANTXR2, SLC22A3, DEFB4A, COL10A1, LOXL2, IFNA1, AGER, SLC5A5, ABCA4, GUCY2D, BMPR1B, KL, HNF1A,
C1GALT1C1, LOXL1, HGF, PRDX6, DLX6, PSMB9, MIR17, CYP3A4, PAWR, MIR146A, LRRK2, PCSK1, REG3A, CARD8, IRGM, IRS1, PDCD5, CLDN18, E2F3, CDX2, NR3C2, CAMP, GNAS, ARID1A, CXCL12,
NAT1, EGFR, MTRR, MIR29B1, PRDX1, KLK1, ITGAM, CYP2R1, PTX4, HLA-DQB2, ADH1B, HSPA1A, ADM, CD1A, MCHR1, IL12B, TAC1, TF, VCAM1, BACE2, RS1, FGF23, CYP17A1, ALOX12, RELA,
CSF2, ABCA1, PTEN, ACVRL1, PRKAR1A, TRIM26, APCS, TBXAS1, MIR200C, NR3C1, SERPINA6, TIMP3, NDUFB10, KCNA3, CRHBP, KIAA1549, SLC29A1, HTR2A, ROPN1, IL2RA, WNT3, HDAC1, HSD11B2, SLC31A1, L1RE1,
FGFR1, CCN4, SLC45A2, GNL3, TCL1A, MTHFR, FER, NR4A2, ST8SIA1, EDNRB, ZAP70, MYCN, PXDN, AOC1, NAMPT, OCLN, PAX6, PIWIL1, DMAP1, TNFRSF6B, HTR4, CTSD, LEP, CXCR3, MSMB,
COTL1, C3, NOTCH1, FH, LDLR, TNFRSF1A, CSN3, IL23A, CGB5, NOS1, SFTPA1, B2M, TWIST1, HLA-A, APOA5, CTRC, ERCC2, BRMS1, IL15RA, PARP1, NCR2, REN, SLC2A4, PHGDH, ESRRA,
KIR2DS4, KITLG, HLA-DQB1, MAPK3, HSPD1, PEG10, PCGF2, PYCARD, IL12A, GPHN, GJA1, COL5A1, PTH, OLR1, CAV1, CFTR, MIR663A, IFNA21, MUC7, NDRG4, G6PD, AGO2, STC1, CHIT1, STAT6,
RLS4, INHA, PTAFR, DRD2, HMOX1, C1QTNF3, SMTN, PGF, ACAN, FECH, F12, APC, SOX9, TPT1, CD4, KDM1A, TRAF6, TLR2, AGR2, RHOA, SLC39A1, CP, HNF1B, TBX21, MTCH1,
APOM, PDE4D, MAP1LC3A, MIR125B1, LAMP1, FMNL2, VTN, CSF1R, DIO1, NLRP1, WFDC2, ABCB1, P2RY12, KLRG1, SLC16A1, ADAM17, TRPV2, NR1I2, ICAM1, DFFA, TP63, CNN1, HLA-C, EGFL7, MICA,
HSD17B8, GHR, LILRB1, PLAU, CRP, TGFBR1, SLC6A4, ECRG4, ACY1, SMPD1, BMP7, PCNA, SHMT1, CR2, CLPX, ABCC2, F3, AQP1, CYP7A1, CALR, NPEPPS, EIF2B2, TPH1, LAIR1, SLC26A6,
NCOA3, STAT4, GGT1, CCL3L1, IKBKB, BRD7, COL1A1, IL15, HSPB1, H2AX, GRIN2A, CYP3A5, AMELX, PPP2R1A, SLC40A1, HSD3B2, MIR30B, STAT1, DHCR24, FGFR4, VDR, SLC39A8, FOXO1, APOC3, SNAI2,
SOD1, ERCC4, HINT1, UCHL1, BICD2, IGFBP7, MSLN, CHRNE, CLDN2, HPSE, MIF, EIF2B5, KCNS3, TNFRSF1B, CBX7, GLS, MIR532, FOXP3, GRIN1, LCT, PTGER4, NUMA1, IL4R, AFP, PRDM1,
DAB1, CGA, NUMB, CANX, KDR, KRT20, IL5, IL7, ADH1C, KCNH2, FAF1, KAT8, TJP1, IRAK1, CCL4L2, MPZ, IFNA2, LPA, TRIM5, EZH2, GPR143, BCAT1, PDGFB, IDO1, SLC18A2,
CTSS, IL6, CCND3, PEPD, CYP24A1, ADCY6, TIMP1, IAPP, SPAST, PROC, PLAUR, KEAP1, HBA1, MTOR, HAVCR2, FLG, NPSR1, IL22, MGP, HNRNPA1, OXTR, DCK, AR, MAT2A, MIR30A,
SDHB, ERBB3, RAPGEF3, MS4A1, EPHB6, MIR192, TNFRSF10B, GPER1, COL2A1, CYP4F2, TRPV1, SLC25A4, SFTPD, YAP1, CCL4L1, MTAP, TNP2, CHRFAM7A, PPARD, ACADM, ATF1, ANXA1, SLC44A2, TSPYL2, AKR1C3,
FSHR, ASMT, CCR3, AGT, CPT1A, SLC5A2, IL9, NTN1, IGFBP5, ITLN1, COL4A1, BNIP3, SLC22A8, DPYD, PCSK2, NDRG2, DAB2, CKAP4, IL18BP, GSTA4, ARHGAP35, NFE2L2, FGF19, CCL3, SELENBP1,
KDM4A, NEWENTRY, MKI67, LGALS9, CHMP2B, FCER1A

Gene set: lower
